GO term: nucleotidyltransferase activity
Species: Candida albicans SC5314
Database: Gene Ontology annotations
Description: Catalysis of the transfer of a nucleotidyl group from one compound (donor) to another (acceptor).
Identifier: GO:0016779
Parent terms: is a transferase activity, transferring phosphorus-containing groups
Child terms with annotated genes: deoxycytidyl transferase activity (1); DNA polymerase activity (12); adenylyltransferase activity (11); cytidylyltransferase activity (5); guanylyltransferase activity (3); uridylyltransferase activity (3); RNA polymerase activity (26)
Aspect: molecular function
Evidence codes: IBA biological aspect of ancestor; IEA electronic annotation

Genes annotated directly (2):
- CAALFM_C700330CA (threonylcarbamoyladenylate synthase): enables, IBA
- UBA4 (Uba4p): enables, IBA

Genes annotated directly: enables, IEA (4):
CAALFM_C105360CA, CAALFM_C113270WA, CAALFM_C400880WA, PAPALPHA

Further genes annotated to more specific terms (55):
- RPB7 (DNA-directed RNA polymerase II subunit)
- CAALFM_C702160WA (uncharacterized protein)
- RPA12 (DNA-directed RNA polymerase I core subunit)
- CGT1 (mRNA guanylyltransferase)
- CAALFM_CR00350WA (nicotinamide-nucleotide adenylyltransferase)
- PCT1 (choline-phosphate cytidylyltransferase)
- RAD32 (DNA-directed DNA polymerase eta)
- THG1 (tRNA guanylyltransferase)
- CAALFM_C505350WA (DNA primase subunit)
- CAALFM_C405630WA (DNA-directed RNA polymerase II core subunit)
- CAALFM_C112820CA (DNA-directed RNA polymerase core subunit)
- PAP1 (polynucleotide adenylyltransferase)
- CAALFM_C601550CA (DNA-directed DNA polymerase gamma)
- CAALFM_C504990WA (DNA-directed RNA polymerase III subunit)
- RPC11 (DNA-directed RNA polymerase III core subunit)
- RPB4 (DNA-directed RNA polymerase II subunit)
- REV1
- PTH1 (putative phosphatidate cytidylyltransferase)
- GAL7 (UDP-glucose:hexose-1-phosphate uridylyltransferase)
- CR_05370W_A
- MET3 (sulfate adenylyltransferase)
- CAALFM_C207200WA (DNA-directed RNA polymerase II core subunit)
- UAP1 (UDP-N-acetylglucosamine diphosphorylase)
- CAALFM_C101590CA (DNA-directed RNA polymerase II subunit RPB2)
- REV3 (Rev3p)
- TERT (Tertp)
- DPB2 (DNA polymerase epsilon noncatalytic subunit)
- RPO26 (DNA-directed RNA polymerase core subunit)
- RPO41 (DNA-directed RNA polymerase)
- SRB1 (mannose-1-phosphate guanylyltransferase)
- POL1 (DNA-directed DNA polymerase alpha catalytic subunit)
- CAALFM_C105230WA (DNA-directed RNA polymerase III subunit)
- RPC19 (DNA-directed RNA polymerase core subunit)
- CAALFM_C407060WA (DNA-directed RNA polymerase III core subunit)
- RPA190 (DNA-directed RNA polymerase I core subunit)
- DCR1 (ribonuclease III)
- RPC40 (DNA-directed RNA polymerase core subunit)
- RPA135 (DNA-directed RNA polymerase I core subunit)
- FHL1 (Fhl1p)
- POL32 (DNA polymerase delta subunit)
- FAD1 (FMN adenylyltransferase)
- POL2 (DNA polymerase epsilon catalytic subunit)
- CAALFM_CR05550CA (DNA-directed RNA polymerase III core subunit)
- RPB8 (DNA-directed RNA polymerase core subunit)
- UGP1 (UTP glucose-1-phosphate uridylyltransferase)
- RPC10 (DNA-directed RNA polymerase core subunit)
- EST3 (telomerase subunit)
- CAALFM_C110730WA (uncharacterized protein)
- CDS1 (phosphatidate cytidylyltransferase)
- RPB11 (DNA-directed RNA polymerase II core subunit)
- CAALFM_C403040WA (DNA-directed RNA polymerase core subunit)
- POL3 (DNA-directed DNA polymerase delta)
- MUQ1 (ethanolamine-phosphate cytidylyltransferase)
- APA2 (bifunctional AP-4-A phosphorylase/ADP sulfurylase)
- RPO21 (DNA-directed RNA polymerase II subunit RPB1)
